Gene list: Stevens-Johnson Syndrome
Species: Homo sapiens
Database: Enrichr library GeDiPNet 2023
Set type: genes associated with a disease
Resource: http://gedipnet.bicnirrh.res.in/

Genes (37):
DDX39B, TCF19, CTNNB1, COPS5, NOS2, POU5F1, VCP, ATP6V1G2-DDX39B, PSORS1C3, PTGIS, PARP1, HLA-A, IFNG, UMAD1, RB1, NUCB1, CAV1, PSMC5, CSF3, PML, CUL4A, DERL1, IFNA2, HLA-C, ELMO1,
CUL1, CELF2, HLA-B, EP300, RBX1, IKZF1, FBXO6, PSORS1C1, ALB, PTGER3, MIF, NEDD4
